GO term: serine hydrolase activity
Species: Danio rerio
Database: Gene Ontology annotations
Description: Catalysis of the hydrolysis of a substrate by a catalytic mechanism that involves a catalytic triad consisting of a serine nucleophile that is activated by a proton relay involving an acidic residue (e.g. aspartate or glutamate) and a basic residue (usually histidine).
Identifier: GO:0017171
Parent terms: is a hydrolase activity
Child terms with annotated genes: serine-type peptidase activity (137)
Aspect: molecular function
Evidence codes: IBA biological aspect of ancestor

Genes annotated directly (2):
- bphl (biphenyl hydrolase like): enables, IBA
- nceh1b.2 (neutral cholesterol ester hydrolase 1b, tandem duplicate 2): enables, IBA

Further genes annotated to more specific terms (137):
- anos1a (anosmin 1a)
- apeh1 (acylaminoacyl-peptide hydrolase 1)
- apeh2 (acylaminoacyl-peptide hydrolase 2)
- c1s.2 (complement component 1, s subcomponent .2)
- c3a.1 (complement C3a, tandem duplicate 1)
- cela1.1 (chymotrypsin like elastase family member 1, tandem duplicate 1)
- cela1.2 (chymotrypsin like elastase family member 1, tandem duplicate 2)
- cela1.3 (chymotrypsin like elastase family member 1, tandem duplicate 3)
- cfb (complement factor B)
- cfi (complement factor I)
- corin (corin, serine peptidase)
- csmd3b (CUB and Sushi multiple domains 3b)
- cubn (cubilin (intrinsic factor-cobalamin receptor))
- dpp10 (dipeptidyl peptidase like 10)
- dpp6a (dipeptidyl peptidase like 6a)
- dpp6b (dipeptidyl peptidase like 6b)
- dpp7 (dipeptidyl peptidase 7)
- dpp9 (dipeptidyl peptidase 9)
- ela2 (elastase 2)
- ela3l (elastase 3 like)
- f10 (coagulation factor X)
- f2 (coagulation factor II, thrombin)
- f7i (coagulation factor VIIi)
- f7l (coagulation factor VII, like)
- f9bl
- fam111a.1 (FAM111 trypsin like peptidase A, tandem duplicate 1)
- fap (fibroblast activation protein, alpha)
- furinb (furin, paired basic amino acid cleaving enzyme b)
- gzm3 (granzyme 3, tandem duplicate 1)
- gzm3.2 (granzyme 3, tandem duplicate 2)
- gzm3.3 (granzyme 3, tandem duplicate 3)
- gzm3.4 (granzyme 3, tandem duplicate 4)
- gzma (granzyme A)
- gzmk (granzyme K)
- habp2 (hyaluronan binding protein 2)
- hgfac (HGF activator)
- hp (haptoglobin)
- hpn (hepsin)
- htra1a (HtrA serine peptidase 1a)
- htra1b (HtrA serine peptidase 1b)
- htra2-10 (HtrA serine peptidase 2-10)
- htra2-15 (HtrA serine peptidase 2)
- htra2-3 (HtrA serine peptidase 2-3)
- htra2-6 (HtrA serine peptidase 2-6)
- htra2-7 (HtrA serine peptidase 2-7)
- htra2-8 (HtrA serine peptidase 2-8)
- htra3b (HtrA serine peptidase 3b)
- htra4 (HtrA serine peptidase 4)
- immp1l (inner mitochondrial membrane peptidase subunit 1)
- immp2l (inner mitochondrial membrane peptidase subunit 2)
- irbpl (interphotoreceptor retinoid-binding protein like)
- lonp1 (lon peptidase 1, mitochondrial)
- lonp2 (lon peptidase 2, peroxisomal)
- masp1 (MBL associated serine protease 1)
- masp2 (MBL associated serine protease 2)
- mbtps1 (membrane-bound transcription factor peptidase, site 1)
- ovch1 (ovochymase 1)
- pamr1a (peptidase domain containing associated with muscle regeneration 1a)
- pamr1b (peptidase domain containing associated with muscle regeneration 1b)
- parla (presenilin associated, rhomboid-like a)
- parlb (presenilin associated, rhomboid-like b)
- pcsk5a (proprotein convertase subtilisin/kexin type 5a)
- pcsk5b (proprotein convertase subtilisin/kexin type 5b)
- pcsk6 (proprotein convertase subtilisin/kexin type 6)
- pcsk7 (proprotein convertase subtilisin/kexin type 7)
- pcsk9 (proprotein convertase subtilisin/kexin type 9)
- plat (plasminogen activator, tissue)
- plg (plasminogen)
- prcp (prolylcarboxypeptidase (angiotensinase C))
- prepl (prolyl endopeptidase like)
- procb
- proza (protein Z, vitamin K-dependent plasma glycoprotein a)
- prozb (protein Z, vitamin K-dependent plasma glycoprotein b)
- prss12 (serine protease 12)
- prss23 (serine protease 23)
- prss59 (serine protease 59, putative)
- prss59.2 (serine protease 59, tandem duplicate 2)
- rhbdd2 (rhomboid domain containing 2)
- rhbdd3 (rhomboid domain containing 3)
- rhbdf1b (rhomboid 5 homolog 1b (Drosophila))
- si:ch1073-280e3.1 (si:ch1073-280e3.1)
- si:ch211-122f10.4 (si:ch211-122f10.4)
- si:ch211-212d10.1 (si:ch211-212d10.1)
- si:ch211-51a6.2 (si:ch211-51a6.2)
- si:ch73-127m5.1 (si:ch73-127m5.1)
- si:dkey-10b15.8 (si:dkey-10b15.8)
- si:dkey-112g5.14
- si:dkey-16l2.17 (si:dkey-16l2.17)
- si:dkey-21e2.10 (si:dkey-21e2.10)
- si:dkey-21e2.11 (si:dkey-21e2.11)
- si:dkey-21e2.13 (si:dkey-21e2.13)
- si:dkey-21e2.14 (si:dkey-21e2.14)
- si:dkey-21e2.4 (si:dkey-21e2.4)
- si:dkey-21e2.7 (si:dkey-21e2.7)
- si:dkey-238d18.3 (si:dkey-238d18.3)
- si:dkey-32n7.7 (si:dkey-32n7.7)
- si:dkey-33c12.12 (si:dkey-33c12.12)
- si:dkey-33m11.7 (si:dkey-33m11.7)
- si:dkey-33m11.8 (si:dkey-33m11.8)
- si:dkey-69o16.5 (si:dkey-69o16.5)
- si:dkey-78l4.1 (si:dkey-78l4.1)
- si:dkey-78l4.10 (si:dkey-78l4.10)
- si:dkey-78l4.2 (si:dkey-78l4.2)
- si:dkey-78l4.4 (si:dkey-78l4.4)
- si:dkey-78l4.5 (si:dkey-78l4.5)
- si:dkey-78l4.6 (si:dkey-78l4.6)
- si:dkey-78l4.7 (si:dkey-78l4.7)
- si:dkey-78l4.8 (si:dkey-78l4.8)
- si:dkey-84o3.7 (si:dkey-84o3.7)
- si:dkey-9p24.5 (si:dkey-9p24.5)
- si:dkeyp-93a5.3 (si:dkeyp-93a5.3)
- st14 (ST14 transmembrane serine protease matriptase)
- st14a (ST14 transmembrane serine protease matriptase a)
- swift (swift)
- tmprss13a (transmembrane serine protease 13a)
- tmprss13b (transmembrane serine protease 13b)
- tmprss15 (transmembrane serine protease 15)
- tmprss3a (transmembrane serine protease 3a)
- tmprss3b (transmembrane serine protease 3b)
- tmprss4a (transmembrane serine protease 4a)
- tmprss4b (transmembrane serine protease 4b)
- tmprss5 (transmembrane serine protease 5)
- tmprss6 (transmembrane serine protease 6)
- tmprss7 (transmembrane serine protease 7)
- tmprss9 (transmembrane serine protease 9)
- tpp1 (tripeptidyl peptidase I)
- tpp2 (tripeptidyl peptidase 2)
- tysnd1 (trypsin like peroxisomal matrix peptidase 1)
- wu:fb58h05 (wu:fb58h05)
- zgc:100868 (zgc:100868)
- zgc:123217 (zgc:123217)
- zgc:123295 (zgc:123295)
- zgc:153968 (zgc:153968)
- zgc:163079 (zgc:163079)
- zgc:171509 (zgc:171509)
- zgc:171592 (zgc:171592)
- zmp:0000001088 (zmp:0000001088)
